Organism: Drosophila melanogaster
Source: Gene Ontology annotations
Aspect: biological process
Evidence codes: IBA biological aspect of ancestor; IGI genetic interaction; IMP mutant phenotype

Genes annotated directly (3):
- Cals (Calsyntenin): involved in, IBA
- Nedd4 (Nedd4): involved in, IMP PMID:17074801
- Pak3 (Pak3): involved in, IGI with spas PMID:21705760

Further genes annotated to more specific terms (45):
Vav, mTor, Sin1, Med, Pi3K92E, Arfip, cac, mir-219, btl, gbb, Synd, Pak, Sec8, sax, RhoGAP68F, Octbeta2R, Mad, spas, Snx16, nmo, htl, Rheb, Trpml, Ank2, wit,
RhoGAP92B, simj, mir-315, mnb, Arp2, CG42638, rictor, Arp3, Rac1, stau, Smn, trio, Abp1, tkv, cpb, dlg1, wnd, caz, mir-8, Sdc

GO term: positive regulation of synapse assembly
Any process that activates, maintains or increases the frequency, rate or extent of synapse assembly, the aggregation, arrangement and bonding together of a set of components to form a synapse.
Identifier: GO:0051965
Synonyms: positive regulation of synapse biogenesis; positive regulation of synaptogenesis; up regulation of synapse assembly; up-regulation of synapse assembly; upregulation of synapse assembly
Parent terms: is a positive regulation of nervous system development; is a regulation of synapse assembly; is a positive regulation of cell junction assembly
Regulates: positively regulates synapse assembly
Child terms with annotated genes: positive regulation of synaptic assembly at neuromuscular junction (45)
